Organism: Bos taurus
Source: Gene Ontology annotations
Aspect: biological process
Evidence codes: IBA biological aspect of ancestor; IEA electronic annotation; ISS sequence or structural similarity

Genes annotated directly (2):
- MYL2 (myosin light chain 2): involved in, ISS
- SOD1 (superoxide dismutase 1): involved in, ISS

Genes annotated directly: involved in, IEA (4):
DNM1L GATA6 GPX1 TNNI3

Genes annotated directly: involved in, IBA (5):
SGCG, SGCD, ACTC1, MYL7, RANGRF

Further genes annotated to more specific terms (28):
- ANK2 (ankyrin 2)
- ATP1B1 (ATPase Na+/K+ transporting subunit beta 1)
- CACNA2D1 (calcium voltage-gated channel auxiliary subunit alpha2delta 1)
- CSRP3 (cysteine and glycine rich protein 3)
- GRK2 (G protein-coupled receptor kinase 2)
- GSN (gelsolin)
- KCNA5 (potassium voltage-gated channel subfamily A member 5)
- KCNH2 (potassium voltage-gated channel subfamily H member 2)
- KCNJ2 (potassium inwardly rectifying channel subfamily J member 2)
- KCNJ5 (potassium inwardly rectifying channel subfamily J member 5)
- KCNQ1 (potassium voltage-gated channel subfamily Q member 1)
- MYH7 (myosin heavy chain 7)
- MYL3 (myosin light chain 3)
- PIK3CA (phosphatidylinositol-4,5-bisphosphate 3-kinase catalytic subunit alpha)
- RYR2 (ryanodine receptor 2)
- SCN11A (sodium voltage-gated channel alpha subunit 11)
- SCN1A (sodium voltage-gated channel alpha subunit 1)
- SCN1B (sodium voltage-gated channel beta subunit 1)
- SCN2B (sodium voltage-gated channel beta subunit 2)
- SCN3B (sodium voltage-gated channel beta subunit 3)
- SCN4B (sodium voltage-gated channel beta subunit 4)
- SCN5A (sodium voltage-gated channel alpha subunit 5)
- SNTA1 (syntrophin alpha 1)
- TCAP (titin-cap)
- TNNC1 (troponin C1, slow skeletal and cardiac type)
- TNNI1 (troponin I1, slow skeletal type)
- TNNT2 (troponin T2, cardiac type)
- TPM1 (tropomyosin 1)

GO term: heart contraction
The multicellular organismal process in which the heart decreases in volume in a characteristic way to propel blood through the body.
Identifier: GO:0060047
Synonyms: heart beating
Parent terms: is a heart process; part of blood circulation
Child terms with annotated genes: cardiac muscle contraction (30)
